Gene-disease associations from all sources, text mining included, DisGeNET
Organism: Homo sapiens
Each line gives the genes, then the name.

SPG37 -> SPASTIC PARAPLEGIA 37, AUTOSOMAL DOMINANT (disorder)
SPG38 -> SPASTIC PARAPLEGIA 38, AUTOSOMAL DOMINANT (disorder)
SPAST -> SPASTIC PARAPLEGIA 4, MODIFIER OF
SPG41 -> SPASTIC PARAPLEGIA 41, AUTOSOMAL DOMINANT
C19orf12 -> SPASTIC PARAPLEGIA 43, AUTOSOMAL RECESSIVE
GJC2 -> SPASTIC PARAPLEGIA 44, AUTOSOMAL RECESSIVE (disorder)
NT5C2, IFT122, SPG16 -> SPASTIC PARAPLEGIA 45, AUTOSOMAL RECESSIVE
GBA2 -> SPASTIC PARAPLEGIA 46, AUTOSOMAL RECESSIVE
AP4B1, AP4B1-AS1, AP4M1 -> SPASTIC PARAPLEGIA 47, AUTOSOMAL RECESSIVE
AP5Z1 -> SPASTIC PARAPLEGIA 48, AUTOSOMAL RECESSIVE
TECPR2 -> SPASTIC PARAPLEGIA 49, AUTOSOMAL RECESSIVE
AP4E1, AP4M1, AP4S1 -> SPASTIC PARAPLEGIA 51, AUTOSOMAL RECESSIVE
AP4S1, AP4M1, AP4E1 -> SPASTIC PARAPLEGIA 52, AUTOSOMAL RECESSIVE
VPS37A -> SPASTIC PARAPLEGIA 53, AUTOSOMAL RECESSIVE
DDHD2, POU2F3 -> SPASTIC PARAPLEGIA 54, AUTOSOMAL RECESSIVE
C12orf65, CDK2AP1 -> SPASTIC PARAPLEGIA 55, AUTOSOMAL RECESSIVE
CYP2U1, DDHD1 -> SPASTIC PARAPLEGIA 56, AUTOSOMAL RECESSIVE
TFG -> SPASTIC PARAPLEGIA 57, AUTOSOMAL RECESSIVE
CYP7B1, ALDH18A1 -> SPASTIC PARAPLEGIA 5A, AUTOSOMAL RECESSIVE (disorder)
NIPA1, SPAST -> SPASTIC PARAPLEGIA 6, AUTOSOMAL DOMINANT (disorder)
ARL6IP1 -> SPASTIC PARAPLEGIA 61, AUTOSOMAL RECESSIVE
ERLIN1 -> SPASTIC PARAPLEGIA 62, AUTOSOMAL RECESSIVE
AMPD2 -> SPASTIC PARAPLEGIA 63, AUTOSOMAL RECESSIVE
ENTPD1, ENTPD1-AS1 -> SPASTIC PARAPLEGIA 64, AUTOSOMAL RECESSIVE
REEP2 -> SPASTIC PARAPLEGIA 72, AUTOSOMAL DOMINANT
REEP2 -> SPASTIC PARAPLEGIA 72, AUTOSOMAL RECESSIVE
CPT1C -> SPASTIC PARAPLEGIA 73, AUTOSOMAL DOMINANT
IBA57 -> SPASTIC PARAPLEGIA 74, AUTOSOMAL RECESSIVE
MAG -> SPASTIC PARAPLEGIA 75, AUTOSOMAL RECESSIVE
CAPN1 -> SPASTIC PARAPLEGIA 76, AUTOSOMAL RECESSIVE
FARS2 -> SPASTIC PARAPLEGIA 77, AUTOSOMAL RECESSIVE
ATP13A2 -> SPASTIC PARAPLEGIA 78, AUTOSOMAL RECESSIVE
UCHL1 -> SPASTIC PARAPLEGIA 79, AUTOSOMAL RECESSIVE
ALDH18A1 -> SPASTIC PARAPLEGIA 9, AUTOSOMAL DOMINANT (disorder)
ALDH18A1 -> SPASTIC PARAPLEGIA 9B, AUTOSOMAL RECESSIVE
HACE1 -> SPASTIC PARAPLEGIA AND PSYCHOMOTOR RETARDATION WITH OR WITHOUT SEIZURES
KIDINS220 -> SPASTIC PARAPLEGIA, INTELLECTUAL DISABILITY, NYSTAGMUS, AND OBESITY
SLC1A4, LINC02245 -> SPASTIC TETRAPLEGIA, THIN CORPUS CALLOSUM, AND PROGRESSIVE MICROCEPHALY
CEBPE, SMARCD2 -> SPECIFIC GRANULE DEFICIENCY 1
SMARCD2, CEBPE -> SPECIFIC GRANULE DEFICIENCY 2
